Organism: Rattus norvegicus
Source: TISSUES (Jensen lab), knowledge channel; confidence from 1 to 5
Aspect: BrendaTissueOBO

Genes annotated directly: confidence 4, UniProtKB-RC (27):
Cxcl3, Rhoxf5, Cdc5l, Ldha, Klhl41, Septin11, Ccng1, Tpm3, Bcar1, Nrg1, Rpl11, Gnb2, Wdr77, Pard3, Sirpa, Eef2, Abtb2, Ralgds, Rpsa, Ywhaz, Ywhae, Clic1, P3h1, Anxa1, Anxa2,
Capza2, Prkcb

Further genes annotated to more specific terms (1):
Cdon

Term: fibroblast
A connective-tissue cell of mesenchymal origin that secretes proteins and especially molecular collagen from which the extracellular fibrillar matrix of connective tissue forms.
Identifier: BTO:0000452
Parent terms: is a connective tissue
Child terms with annotated genes: embryonic fibroblast (1)
